Transcription factor: ZBTB8A (zinc finger and BTB domain containing 8A)
Species: Homo sapiens
Database: ChEA3 tissue library, colon
Content: genes co-expressed with the factor in samples of this tissue

Co-expressed genes (300):
CA5A, RPS6KA5, SLC35E3, ZNF793, LRRC57, RP11-307A17.2, TMEM192, ZNF26, ADAMTSL3, HELB, ZBTB8B, WDR31, GRAMD4P3, GABPB2, C15orf40, TRIM72, ZNF554, AGO3, MYLK3, ZNF665, ZNF506, TMEM212, METTL21A, KIAA1328, SAG,
ZNF347, ZNF850, TMEM45A, NEDD4, CFAP97D1, ZNF426, WDPCP, XPNPEP3, CRX, MTO1, ZNF70, ZNF8, ASB3, KCNJ6, YIPF4, SHISA9, ZNF431, ASTN2, ZNF766, ATXN3, CTD-2521M24.4, MAB21L3, TAF8, ZNF383, FAM221A,
ZNF713, AC110926.4, IGHVII-30-43, RP11-536C10.3, FAM228B, TSPAN10, RP4-701O16.5, C5AR2, ZNF556, CNKSR3, ZNF382, FTO, FUT8, CFAP74, ZNF726, ODF2L, KPNA5, WTIP, ZNF527, CCDC122, PGBD4, CFAP54, TRIM73, RP11-570L14.1, GEMIN6,
MORC4, CCDC125, HNRNPA1P54, RP11-153I24.5, RP11-124D2.7, SLC27A5, RNF115, NPFFR1, ZNF445, AC073065.3, NME7, ZNF283, ZNF66, AS3MT, P2RX5-TAX1BP3, ZNF490, INTU, LYRM4, RP11-586D19.1, SSTR2, USP8, CEACAM22P, LRCH3, NKAP, CYP3A43,
AL354828.1, MLANA, IRGQ, SCAI, AP1M1, SLC36A2, ZNF562, RPAP2, KCNG4, ARL10, DNAAF1, CTC-539A10.7, SVOP, ZSCAN30, KYNU, TMEM182, MIPOL1, NANOG, TCF23, PCDHGA6, SFT2D2, SOD2, ZNF791, PCDH11Y, FAM241A,
ZBTB25, RILPL2, TTC7B, HNRNPA1P40, CYSLTR1, CLN5, RP11-566K19.12, TRUB2, KCNB1, RP11-47I22.4, RAD51D, FRK, C2orf81, USP33, RIMS2, AC109486.1, ZNF765, HAP1, AC111200.2, FAM227A, SCD5, DENND2C, MORN3, ZNF891, MPV17L,
AC005176.2, ACBD7, ORC4, ZNF670-ZNF695, DNAL1, HTN3, ATP6V0A2, GFOD2, GTF2IRD2, CCDC90B, AC004813.1, SMAD2, CA5B, RP11-331G2.6, STAC2, RIPPLY3, PCSK5, TMEM116, HTN1, TRIM41, NRDE2, AACS, RPP14, RP11-169L17.3, CSPG4P12,
FAM153CP, OPA3, CYP4F8, ZNF788P, RILPL1, DNAJC10, AC017081.1, AC017081.3, AL136097.1, ATP9B, AP4S1, DNTTIP2, HEMK1, PKD1L2, ZNF101, RP11-624J6.2, OLA1P3, ORAI2, ANKLE2, MCF2L2, CACNA1A, PSMD9, CYB5R5, STK33, E2F3P2,
SCAND2P, TRMT9B, KLRD1, RNFT2, CYP1A2, SLC26A8, FRRS1L, ZNF843, GOLGA6L22, CHST12, CDHR4, LYRM7, KIAA2012, LIN28A, EYS, GALR1, ICA1L, FSIP2, MAS1, MTRFR, TERB1, SFXN2, C12orf76, FLG2, CIMIP5,
YWHAQP5, LAMB4, AF111168.1, CCDC150, RP11-77H9.1, XKR4, ADAM32, ABCA13, CACNG8, RP11-10O17.1, AL023806.1, PRSS27, TBC1D32, SEC14L6, KIR3DX1, HYPK, TYW5, NIFKP4, GPALPP1, XRCC2, ZNF774, RP5-1000K24.2, DMC1, RP11-15G8.1, C8orf34,
ZNF419, SLC4A8, ADGRD2, SLC4A5, ARSG, KIF6, PPIAL4G, CCNB3P1, BORCS8, LDHAL6CP, RHD, HMGB1P39, CTC-281F24.3, RBM22P2, LCA5L, AC156455.2, PLA2G2C, CFAP251, ZNF674, PDE6A, KCNA7, ZFP14, ZNF844, ZNF90, CCDC144A,
MMS22L, RNF222, ZNF7, CATSPERG, BLOC1S6, ZNF557, MROH7, PCDHA9, ZNF585B, PPIP5K2, TCTN1, PGM5P2, RP1L1, LDHBP1, RP11-111M22.2, RP11-231P20.2, HERC4, METTL8, OR7D2, RP1-34L19.1, FBXO48, CFAP92, HINFP, ZNF483, ELMOD1
